RESPONSE TO SELECTIVE SEROTONIN REUPTAKE INHIBITORS IN DEPRESSION
Homo sapiens, Enrichr library GWAS Catalog 2025

Set type: genes mapped to variants associated with a trait
Resource: https://www.ebi.ac.uk/gwas

Genes (10):
- TOP3B (DNA topoisomerase III beta)
- PREX1 (phosphatidylinositol-3,4,5-trisphosphate dependent Rac exchange factor 1)
- VPREB1 (V-set pre-B cell surrogate light chain 1)
- ACAA2 (acetyl-CoA acyltransferase 2)
- BICRA (BRD4 interacting chromatin remodeling complex associated protein)
- LIPG (lipase G, endothelial type)
- PPP4R3A (protein phosphatase 4 regulatory subunit 3A)
- EXOC4 (exocyst complex component 4)
- EGFLAM (EGF like, fibronectin type III and laminin G domains)
- GRIN2B (glutamate ionotropic receptor NMDA type subunit 2B)
